18508997-Figure2
Homo sapiens, Harmonizome dataset GeneSigDB Published Gene Signatures

Study: PMID:18508997
Link: http://genesigdb.org/genesigdb/signaturedetail.jsp?signatureId=18508997-Figure2
Set type: PubMedID
Association: gene-PubMedID associations by PubMedID of publication reporting gene signature
Measurement: association by data aggregation

Genes (41):
- ABCA5 (ATP binding cassette subfamily A member 5)
- BMI1 (BMI1 proto-oncogene, polycomb ring finger)
- BPHL (biphenyl hydrolase like)
- C1QC (complement C1q C chain)
- C1QTNF7 (C1q and TNF related 7)
- CAB39 (calcium binding protein 39)
- CERT1 (ceramide transporter 1)
- CLPTM1 (CLPTM1 regulator of GABA type A receptor forward trafficking)
- COQ8B (coenzyme Q8B)
- DYNLT2 (dynein light chain Tctex-type 2)
- DYRK2 (dual specificity tyrosine phosphorylation regulated kinase 2)
- EXOC1 (exocyst complex component 1)
- FAM184B (family with sequence similarity 184 member B)
- FRS2 (fibroblast growth factor receptor substrate 2)
- GALNT13 (polypeptide N-acetylgalactosaminyltransferase 13)
- GSPT1 (G1 to S phase transition 1)
- INTS12 (integrator complex subunit 12)
- LAPTM5 (lysosomal protein transmembrane 5)
- MAP7D3 (MAP7 domain containing 3)
- MAPK8 (mitogen-activated protein kinase 8)
- MNT (MAX network transcriptional repressor)
- MOB1A (MOB kinase activator 1A)
- NEURL1B (neuralized E3 ubiquitin protein ligase 1B)
- OCIAD1 (OCIA domain containing 1)
- OIT3 (oncoprotein induced transcript 3)
- OSBPL8 (oxysterol binding protein like 8)
- PIAS1 (protein inhibitor of activated STAT 1)
- PILRB (paired immunoglobin like type 2 receptor beta)
- PIP5K1B (phosphatidylinositol-4-phosphate 5-kinase type 1 beta)
- REX1BD (required for excision 1-B domain containing)
- RUNX3 (RUNX family transcription factor 3)
- SBNO1 (strawberry notch homolog 1)
- SLC11A2 (solute carrier family 11 member 2)
- SLC27A1 (solute carrier family 27 member 1)
- SLC60A1 (solute carrier family 60 member 1)
- SLCO3A1 (solute carrier organic anion transporter family member 3A1)
- SNAPC3 (small nuclear RNA activating complex polypeptide 3)
- SYAP1 (synapse associated protein 1)
- TMEM231 (transmembrane protein 231)
- VPS39 (VPS39 subunit of HOPS complex)
- ZNF558 (zinc finger protein 558)
